AMP catabolic process
Macaca mulatta, Gene Ontology annotations

The chemical reactions and pathways resulting in the breakdown of AMP, adenosine monophosphate.

Identifier: GO:0006196
Synonyms: AMP breakdown; AMP catabolism; AMP degradation
Parent terms: is a purine ribonucleotide catabolic process; is a purine ribonucleoside monophosphate catabolic process; is a AMP metabolic process
Aspect: biological process
Evidence codes: IBA biological aspect of ancestor; IEA electronic annotation

Genes annotated directly (1):
- NT5E (5'-nucleotidase ecto): involved in, IBA

Genes annotated directly: involved in, IEA (4):
AMPD3, ADA, NT5C1A, XDH
